developmental and epileptic encephalopathy 74
Xenopus tropicalis, Alliance of Genome Resources disease annotations

A developmental and epileptic encephalopathy characterized by onset in the first months of life of refractory seizures and severe global developmental delay with hypotonia, severe motor impairment, roving eye movements, and absent language that has material basis in heterozygous mutation in the GABRG2 gene on chromosome 5q34.

Identifier: DOID:0112210
Synonyms: DEE74; early infantile epileptic encephalopathy 74; EIEE74
Parent terms: is a early infantile epileptic encephalopathy; is a autosomal dominant disease; is a developmental and epileptic encephalopathy
Evidence codes: IEA electronic annotation

Associated genes (1):
- gabrg2 (gamma-aminobutyric acid (GABA) A receptor, gamma 2): implicated via orthology, IEA based on GABRG2 (Hsa)
